Compound: PMID24793884C77
Species: Homo sapiens
Database: Probes & Drugs

Targets (12):
- CCNE1 (cyclin E1): biochemical pActivity 4.97
- CCNT1 (cyclin T1): biochemical pActivity 6.14
- CDC7 (cell division cycle 7): inhibitor; biochemical pActivity 8.17
- CDK18 (cyclin dependent kinase 18): inhibitor
- CDK2 (cyclin dependent kinase 2): biochemical pActivity 4.97
- CDK9 (cyclin dependent kinase 9): biochemical pActivity 6.14
- CSNK1A1 (casein kinase 1 alpha 1): biochemical pActivity 6.26
- CSNK1D (casein kinase 1 delta): biochemical pActivity 6.98
- CSNK2A1 (casein kinase 2 alpha 1): biochemical pActivity 4.19
- CSNK2A2 (casein kinase 2 alpha 2): biochemical pActivity 4.19
- CSNK2B (casein kinase 2 beta): biochemical pActivity 4.19
- DBF4 (DBF4-CDC7 kinase regulatory subunit): biochemical pActivity 8.17; cellular pActivity 6.06
